Organism: Macaca mulatta
Source: Gene Ontology annotations
Aspect: molecular function
Evidence codes: IEA electronic annotation

Genes annotated directly: enables, IEA (5):
- AK1 (adenylate kinase 1)
- AK4 (adenylate kinase 4)
- AK9 (adenylate kinase 9)
- CMPK1
- CMPK2

Further genes annotated to more specific terms (11):
A0A5F8A4Z4, AK2, AK3, AK5, AK6, AK7, AK8, CASK, F7GWL3, GUK1, MPP1

GO term: nucleoside monophosphate kinase activity
Catalysis of the reaction: a ribonucleoside 5'-phosphate + ATP = a ribonucleoside 5'-diphosphate + ADP.
Identifier: GO:0050145
Synonyms: nucleoside-phosphate kinase activity
Parent terms: is a phosphotransferase activity, phosphate group as acceptor; is a nucleobase-containing compound kinase activity
Child terms with annotated genes: AMP kinase activity (11); GMP kinase activity (3); UMP kinase activity (3); CMP kinase activity (3)
